PMC4340752 F1
Homo sapiens, Enrichr library PFOCR Pathways 2023

Study: PMC4340752
Set type: genes read from a pathway figure of a published paper
Resource: https://pfocr.wikipathways.org/

Genes (9):
- ATG10 (autophagy related 10)
- ATG3 (autophagy related 3)
- BECN1 (beclin 1)
- ATF6 (activating transcription factor 6)
- ATF4 (activating transcription factor 4)
- ATG7 (autophagy related 7)
- ATG5 (autophagy related 5)
- ATG16L1 (autophagy related 16 like 1)
- ATG12 (autophagy related 12)
